Ganglioside GM1 (d18:0/12:0)
Homo sapiens, Harmonizome dataset HMDB Metabolites of Enzymes

Link: http://www.hmdb.ca/metabolites/HMDB11875
Set type: metabolite
Association: protein-metabolite associations by manual literature curation
Measurement: association by literature curation

Genes (43):
PIGX, GPAA1, B3GNT5, PIGG, CD1B, PIGB, PIGP, PIGO, B3GALT5, CPTP, PIGA, CD1E, ST3GAL5, LBP, PIGU, PIGH, PIGK, PIGW, PIGS, ST8SIA1, CD1D, PLEKHA8, NPC2, GBGT1, CD1A,
GM2A, PIGV, PIGY, PIGZ, PIGT, NEU3, PLEKHA8P1, CD1C, PIGF, PIGM, PIGL, PIGQ, B3GALT4, PIGN, PIGC, GLTP, GBA2, GLTPD2
